dilated cardiomyopathy
Mus musculus (genes given as human orthologs), Harmonizome dataset MPO Gene-Phenotype Associations

An intrinsic cardiomyopathy that results in damage to the myocardium causing the heart to pump blood inefficiently.. A form of CARDIAC MUSCLE disease that is characterized by ventricular dilation, VENTRICULAR DYSFUNCTION, and HEART FAILURE. Risk factors include SMOKING; ALCOHOL DRINKING; HYPERTENSION; INFECTION; PREGNANCY; and mutations in the LMNA gene encoding LAMIN TYPE A, a NUCLEAR LAMINA protein.|decreased function of the heart associated with cardiac enlargement and congestive heart failure (Experimental Factor Ontology, EFO_0000407)

Link: http://www.informatics.jax.org/searches/Phat.cgi?id=MP:0002795
Set type: phenotype
Association: gene-phenotype associations from phenotyping studies of knockout mice
Measurement: association by various assays depending on phenotype

Genes (40):
ABCA5, CAV1, COX7A1, CSRP3, CTNNA3, DES, FKBP1A, GJA5, HBEGF, HEXIM1, IGHMBP2, IRX4, KRAS, LARGE1, LDB3, LMNA, LY6E, MCOLN1, MYBPC3, MYH10, MYH11, MYH6, MYL2, NGF, OPA3,
PDLIM3, PDLIM5, PPP1R13L, PTPN11, RAF1, SGCD, SLC6A4, SLC6A6, SOD2, TBX20, TERC, TIMP3, TRIM54, TTN, ZMPSTE24
